Lucey-Driscoll Syndrome (Disorder)
Homo sapiens, Harmonizome dataset DisGeNET Gene-Disease Associations

Link: https://www.disgenet.org/browser/0/1/0/C0270210
Set type: disease
Association: gene-disease associations curated from genetic association studies
Measurement: genetic association by data aggregation from genome-wide association and other genetic association studies

Genes (9):
UGT1A10, UGT1A4, UGT1A5, UGT1A3, UGT1A9, UGT1A6, UGT1A8, UGT1A1, UGT1A7
